Set: PDZ domain binding (GO:0030165)
Species: Danio rerio
Database: FishEnrichr library GO Molecular Function 2018
Set type: genes annotated to a Gene Ontology molecular function

Genes (22):
- atp2b1b (ATPase plasma membrane Ca2+ transporting 1b)
- atp2b3a (ATPase plasma membrane Ca2+ transporting 3a)
- atp2b1a (ATPase plasma membrane Ca2+ transporting 1a)
- atp2b4 (ATPase plasma membrane Ca2+ transporting 4)
- si:ch211-286b5
- tmem88b (transmembrane protein 88 b)
- gng12a (G protein subunit gamma 12a)
- si:dkey-204f11
- si:ch211-204d2
- dld (deltaD)
- kidins220a (kinase D interacting substrate 220a)
- dapp1 (dual adaptor of phosphotyrosine and 3-phosphoinositides)
- plekha1a (pleckstrin homology domain containing, family A (phosphoinositide binding specific) member 1a)
- gng5 (G protein subunit gamma 5)
- tmem88a (transmembrane protein 88 a)
- si:dkey-117i10
- dlc (deltaC)
- atp2b3b (ATPase plasma membrane Ca2+ transporting 3b)
- atp2b2 (ATPase plasma membrane Ca2+ transporting 2)
- si:dkey-44g17
- plekha1b (pleckstrin homology domain containing A1b)
- kidins220b (kinase D interacting substrate 220b)
